HP_LEBER_OPTIC_ATROPHY
Homo sapiens, MSigDB 2026.2.Hs, Human Phenotype Ontology

Leber optic atrophy. Degeneration of retinal ganglion cells and their axons. [https://orcid.org/0000-0002-0736-9199]

Exact source: HP:0001112

Members (13):
- CPLX1 (complexin 1)
- MT-ATP6 (mitochondrially encoded ATP synthase 6)
- MT-CO3 (mitochondrially encoded cytochrome c oxidase III)
- MT-CYB (mitochondrially encoded cytochrome b)
- MT-ND1 (mitochondrially encoded NADH dehydrogenase 1)
- MT-ND2 (mitochondrially encoded NADH dehydrogenase 2)
- MT-ND4 (mitochondrially encoded NADH dehydrogenase 4)
- MT-ND4L (mitochondrially encoded NADH 4L dehydrogenase)
- MT-ND5 (mitochondrially encoded NADH dehydrogenase 5)
- MT-ND6 (mitochondrially encoded NADH dehydrogenase 6)
- PRICKLE3 (prickle planar cell polarity protein 3)
- SCN8A (sodium voltage-gated channel alpha subunit 8)
- TBC1D24 (TBC1 domain family member 24)
